Transcription factor: FOXK1 (forkhead box K1)
Species: Homo sapiens
Database: ChEA3 tissue library, retina
Content: genes co-expressed with the factor in samples of this tissue

Co-expressed genes (299):
NOL9, TCP11L1, UBR4, H2AZP4, RPEP4, RP11-84A14.6, MDM2, TRIO, DUXAP9, AC016549.1, RP11-384A12.1, RP11-687F6.4, NDUFB10P2, RP11-5P18.1, AL589743.1, GNL3L, AP000769.1, NF2, CLDN11, ENO1P3, AK3P5, RP4-597J3.1, BLACE, OGFRL1, ZBED6,
CCNJP2, DFFA, PDHA1P1, IGF2R, ZC3HAV1, CTD-2024I7.1, AMZ1, RP11-201O14.2, TXLNA, BAIAP2L1, RP1-308E4.1, POLR1A, TRRAP, GCNT7, RP11-635N19.2, RP1-224A6.8, RP11-812I20.2, SATB2, RP11-479F13.1, TNFRSF10A, ATP6V0E1P1, MTND1P32, AC005105.2, SPDYE6, RP11-182I10.2,
CTD-2568A17.1, RP11-829H16.5, PARP8, DIO1, HELZ2, ADGRG6, AL049758.2, TTPAL, RP3-408N23.4, RP11-1029F8.1, RP11-117N2.2, MICAL3, C20orf144, RP1-168P16.3, RP11-665C16.1, YRDCP1, PAQR7, RP11-686G8.1, GCN1, HTR1DP1, TOR1AIP2, RPL36AP33, MTHFD1L, ZNF217, SLC25A51,
RP4-620E11.4, BMS1P22, RNF213, CTA-313A17.2, PARP14, HSPE1P26, METTL27, DUXAP8, RP11-161H23.10, RP11-330C7.3, PLEK2, RP11-1029M24.4, RP11-592P9.3, RP11-613C6.4, PDGFB, ITGB3, RBMS2, RP11-8L18.3, BLZF2P, RP11-129B9.2, CDC42EP3P1, SMG1P1, TMEM178B, RP5-1173P7.1, SPATC1,
NBEAP3, PRKAG2, RP11-438J1.1, RPL35P3, ATP5PDP4, RPL23AP50, RP1-315G1.1, RP11-451F14.1, ANO6, ITPR3, RPS6KA1, CTD-2566J3.2, RP11-55J15.2, RBPMSLP, HNRNPA1P49, RP11-17G11.1, FRMD8, RP11-395P16.1, KIRREL1, ULBP1, SPDYE1, SERPIND1, AC007919.19, RP11-75A9.3, RIGI,
FLNB, DENND3, TMEM63A, MIDEAS, RP11-22B10.3, RP11-132G19.3, RELB, STK4, RP11-288H12.3, ZFP64, PPEF2, BANF1P1, RBM17P2, AC003080.4, ANAPC10P1, JAK1, RP11-397P13.6, TP73, RPL36AP41, WDR55, USP31, MTCYBP32, CDC42P1, PSMD10P1, OSMR,
RP11-487E1.2, AC129778.2, TNFSF18, RP11-274J7.3, SEC13P1, STIL, LARP4B, RPL31P58, ZNFX1, FNDC3B, ABTB2, KPNA6, RP11-101O6.2, RBM19, RP11-182I10.1, PSMA2P1, RP11-709A23.2, RP11-295B17.6, LAT2, NUAK2, FGD6, ARF1P2, SLX4, UTP25, RP11-391L3.5,
RP11-87N3.6, BTF3P6, ASCC3, HEATR1, TRIM7, UBE2CP3, CACYBPP3, RP11-288K12.1, FDX1P1, SIPA1L3, RP11-383F6.1, PCBP2P1, ENPP7P12, KIF17, PHB1P19, NFU1P2, MFSD1P1, FDPSP7, AHNAK, RAB3D, ROR1, POLR1E, TOP1MT, AC012066.1, TCL1B,
AC083855.5, RP11-231N9.1, NDUFA3P2, PGAM1P11, TARS1, IRAK2, RPS15AP16, RP13-39P12.2, HSPA8P15, PLAU, AC018442.1, NUP210, FAM133CP, PAX8, RP11-162A12.3, IFITM9P, CDCP1, NBEAL1, GPRC5D, IER3, CLDN1, CBS, HAVCR1, SNX9, CYCSP24,
POLR3DP1, TGFA, UTP20, ARHGEF5, TRIP12, RP11-210K20.6, RP11-667K14.8, NABP1, GALNS, EGFR, PDZK1IP1, NDUFA9P1, SLC23A3, NUP155, POU5F1P5, STK10, ACTL11P, H2AB3, ECE1, TIMD4, HMGB2P1, PPP2R3A, RP1-37M3.8, RP13-1056D16.2, RPS3P1,
CCDC17, MTMR12, NUTM2G, RP11-429A20.2, DRC10, SLC25A37, HIGD1AP16, RP11-270F18.2, KMT2D, LBX2, DNAJB6, HOXD10, HNRNPA1P68, MYEOV, MYO1C, CTD-2372A4.1, RP3-355L5.3, AP000662.9, TYMP, RPS26P21, PTPRF, HNF1B, ASAP1, MRPS6P2, RP11-33O4.2,
GAPDHP39, ATP8A2P2, RP5-1049G16.4, COX6CP1, RP1-145M24.1, RP11-430L17.1, LOC102724560, RGS17P1, MTND5P26, SLFNL1, POLR1B, RPS20P4, EREG, U51561.1, FLCN, ZNF587P1, RPS20P15, SLCO4A1, LIF, RP6-191P20.3, RP11-420A21.1, HMGN1P2, LAMB3, LA16C-60H5.7
